Cocaine Action Pathway
Homo sapiens, SMPDB, Enrichment Map gene sets

Identifier: SMP0000395

Genes (30):
- DRD1 (dopamine receptor D1)
- SLC6A3 (solute carrier family 6 member 3)
- GRIN2A (glutamate ionotropic receptor NMDA type subunit 2A)
- KCNIP2 (potassium voltage-gated channel interacting protein 2)
- GRIN1 (glutamate ionotropic receptor NMDA type subunit 1)
- CACNA1A (calcium voltage-gated channel subunit alpha1 A)
- HTR1A (5-hydroxytryptamine receptor 1A)
- ATP1A4 (ATPase Na+/K+ transporting subunit alpha 4)
- ATP1A3 (ATPase Na+/K+ transporting subunit alpha 3)
- FXYD2 (FXYD domain containing ion transport regulator 2)
- ATP1A2 (ATPase Na+/K+ transporting subunit alpha 2)
- CACNB1 (calcium voltage-gated channel auxiliary subunit beta 1)
- CHRNB2 (cholinergic receptor nicotinic beta 2 subunit)
- OPRM1 (opioid receptor mu 1)
- ADRA1A (adrenoceptor alpha 1A)
- CHRNA4 (cholinergic receptor nicotinic alpha 4 subunit)
- ATP1B2 (ATPase Na+/K+ transporting subunit beta 2)
- KCND2 (potassium voltage-gated channel subfamily D member 2)
- ATP1B3 (ATPase Na+/K+ transporting subunit beta 3)
- SCN1B (sodium voltage-gated channel beta subunit 1)
- CACNA2D2 (calcium voltage-gated channel auxiliary subunit alpha2delta 2)
- PCSK2 (proprotein convertase subtilisin/kexin type 2)
- ATP1B4 (ATPase Na+/K+ transporting family member beta 4)
- POMC (proopiomelanocortin)
- ATP1B1 (ATPase Na+/K+ transporting subunit beta 1)
- SLC6A4 (solute carrier family 6 member 4)
- GRIN3A (glutamate ionotropic receptor NMDA type subunit 3A)
- ATP1A1 (ATPase Na+/K+ transporting subunit alpha 1)
- SLC6A2 (solute carrier family 6 member 2)
- SCN10A (sodium voltage-gated channel alpha subunit 10)
